aorta development
Danio rerio, FishEnrichr library Phenotype GeneRIF Predicted zscore

Set type: genes predicted for the term from their co-expression with genes already linked to it

Genes (91):
acvrl1 add3a adgra2 ahr2 bcl2a ccdc80 cebpa cnn2 creb3l2 crip2 crispld2 cxcl18b cyp26b1 dll4 dpt dusp6 ednraa egfl7 egfra egr1 entpd1 erg esama flt1 flt4
fosab fosl2 foxc1b gadd45ba gas6 gata4 gna12a gpr84 grna havcr1 heg1 hspa12b igf2b il6st jag1b jdp2b kank2 kdr kdrl klf2b klf4 klf6a lama5 ldb2a lgals2a
loxl3b ltbp3 lyn mafba mcamb mmp14b mmp15a mpeg1.1 msna mvp notch1b notch2 npsn pdgfrb piezo1 ponzr1 ptges rac2 rgs2 rhoua sdc4 sele smad3a snx5 socs3a
sox18 sox7 sparc spry4 stat3 tek tfpi2 tgfb1a tgfb3 tie1 tmem88a tnfrsf1a tspan36 urp1 wt1a wt1b
